Gene set: DCAKD
Species: Homo sapiens
Database: Enrichr library BioPlex 2017
Set type: proteins that physically interact with the named protein or belong to its complex
Resource: http://bioplex.hms.harvard.edu/

Genes (10):
ADGRG5, APBB1, DLK1, IL4R, IMPDH1, MCOLN3, SRPRB, TMEM9B, TMPRSS3, UST
